adenosyltransferase
Homo sapiens, Harmonizome dataset GeneRIF Biological Term Annotations

Set type: biological term
Association: gene-biological term associations from literature-supported statements describing functions of genes
Measurement: association by literature curation

Genes (7):
IGF1, MMAB, MTRR, MAT1A, MAT2A, MMUT, MAF
